# aminoacyl-tRNA synthetase multienzyme complex

Organism: Rattus norvegicus
Source: Gene Ontology annotations
Aspect: cellular component
Evidence codes: IBA biological aspect of ancestor; IDA direct assay; IEA electronic annotation; ISO sequence orthology; ISS sequence or structural similarity; TAS traceable author statement

A multienzyme complex found in all multicellular eukaryotes composed of eight proteins with aminoacyl-tRNA synthetase activities (abbreviated as: ArgRS, AspRS, GluProRS, GlnRS, IleRS, LeuRS, LysRS, MetRS where RS is the enzyme, preceded by the amino acid it uses as a substrate) as well as three non-synthetase proteins (p43, p38, and p18) with diverse functions. Several of these subunits are known dimers, so the total polypeptide count in the multisynthetase complex is at least fifteen. All of the enzymes in this assembly catalyze the same reaction, the covalent attachment of an amino acid to either the 2'- or 3'-hydroxyl of the 3'-terminal adenosine of tRNA, but using different substrates.

Genes annotated directly (8):
- Qars1 (glutaminyl-tRNA synthetase 1): part of, ISS; IBA; IEA; ISO
- Eprs1 (glutamyl-prolyl-tRNA synthetase 1): part of, IBA; IEA; ISO
- Rpl5 (ribosomal protein L5): part of, IDA PMID:8982850
- Aimp2 (aminoacyl tRNA synthetase complex-interacting multifunctional protein 2): part of, IDA PMID:19524539; IEA; IBA; ISO
- Rars1 (arginyl-tRNA synthetase 1): part of, IDA PMID:19524539; IDA PMID:7082655; IEA; ISO
- Kars1 (lysyl-tRNA synthetase 1): part of, IDA PMID:19524539; IDA PMID:3988754; IDA PMID:7082655; IDA PMID:7372681; 3 more
- Mars1 (methionyl-tRNA synthetase 1): part of, IDA PMID:19524539; IBA; IEA; ISO
- Dars1 (aspartyl-tRNA synthetase 1): part of, TAS PMID:2642907; ISS; IBA; ISO

Genes annotated directly: part of, IEA; ISO (4):
Aimp1 Eef1e1 Iars1 Lars1

Identifier: GO:0017101
Synonyms: aminoacyl-tRNA synthetase complex; multisynthetase complex
Parent terms: is a intracellular protein-containing complex; is a catalytic complex
